cellular response to redox state
Homo sapiens, Gene Ontology annotations

Any process that results in a change in state or activity of a cell (in terms of movement, secretion, enzyme production, gene expression, etc.) as a result of a stimulus indicating redox state. Redox state refers to the balance of oxidized versus reduced forms of electron donors and acceptors in an organelle, cell or organ; plastoquinone, glutathione (GSH/GSSG), and nicotinamide nucleotides (NAD+/NADH and NADP+/NADPH) are among the most important.

Identifier: GO:0071461
Synonyms: cellular redox signal response
Parent terms: is a response to redox state
Aspect: biological process
Evidence codes: IEA electronic annotation

Genes annotated directly (1):
- ARHGDIB (Rho GDP dissociation inhibitor beta): involved in, IEA
